Organism: Rattus norvegicus
Source: SMPDB, Enrichment Map gene sets
Note: members projected from human orthologs

Genes (2):
Cyp3a73, Pde4d

Pathway: Cilostazol Action Pathway
Identifier: SMP0000263
